# GATA15 (AT3G06740)

Organism: Arabidopsis thaliana
Source: AGRIS AtRegNet

Confirmed direct targets, PMID 25533953 (1):
VND7
